Organism: Caenorhabditis elegans
Source: Alliance of Genome Resources disease annotations
Evidence codes: IEA electronic annotation

Associated genes (8):
- klc-2 (Kinesin light chain): implicated via orthology, IEA based on Klc2 (Mmu)
- metl-13 (Methyltransferase domain-containing protein): implicated via orthology, IEA based on METTL13 (Hsa)
- pes-7 (Calponin-homology (CH) domain-containing protein): implicated via orthology, IEA based on iqgap3 (Dre)
- che-3 (Cytoplasmic dynein 2 heavy chain 1): implicated via orthology, IEA based on btv (Dme)
- tbc-7 (Rab-GAP TBC domain-containing protein;TLDc domain-containing protein): implicated via orthology, IEA based on TBC1D24 (Hsa)
- F46F11.1 (Inositol hexakisphosphate and diphosphoinositol-pentakisphosphate kinase): implicated via orthology, IEA based on Ppip5k2 (Mmu)
- algn-10 (Dol-P-Glc:Glc(2)Man(9)GlcNAc(2)-PP-Dol alpha-1,2-glucosyltransferase): implicated via orthology, IEA based on Alg10 (Mmu)
- mtcu-2 (Protein MTO1 homolog, mitochondrial): implicated via orthology, IEA based on MTO1 (Sce)

Further genes annotated to more specific terms (106):
exc-4, hum-4, kars-1, usp-48, thoc-1, cal-5, cdc-14, fer-1, mttu-1, Y67D8C.22, mcm-2, wah-1, let-2, spin-2, eya-1, C06C3.3, mca-3, act-4, act-2, T01D3.6, maph-1.1, act-1, act-5, ocr-4, nars-2,
mca-1, sulp-7, F27C1.11, vglu-2, unc-64, grh-1, elmd-1, chtl-1, spe-5, trr-1, F44E2.6, col-121, mrp-2, gipc-2, sem-5, prps-1, spin-3, sym-2, osm-9, fat-5, eps-8, wbp-2, spe-15, acy-4, ceh-34,
fat-6, sulp-8, try-1, hum-6, ocr-2, ocr-1, vep-1, spin-4, W04G3.5, pifk-1B, F10G8.8, maph-1.2, tmc-1, K09E2.1, Y46E12A.3, obr-2, eat-4, lim-6, vab-1, kqt-1, erm-1, lhfp-4, vglu-3, srp-8, pnpt-1,
soc-1, pde-1, rbc-1, Y37A1A.4, ceh-6, nmy-1, tmem-132, calm-1, mca-2, gipc-1, C18B2.4, vha-12, fat-7, lin-32, mrp-1, ceh-33, F11E6.8, tmie-1, cdh-5, F38B6.6, unc-86, mrp-7, hum-8, spin-1, plst-1,
nkcc-1, nmy-2, cyk-1, irk-3, ZK792.4, cam-1

Disease: nonsyndromic deafness
An auditory system disease that is associated with permanent hearing loss caused by damage to structures in the inner ear and/or the middle ear, which is not associated with other signs and symptoms.
Identifier: DOID:0050563
Synonyms: isolated deafness; Nonsyndromic Hearing Impairment; Nonsyndromic Hearing Loss; nonsyndromic hearing loss and deafness; undifferentiated deafness
Parent terms: is a Deafness
Child terms with annotated genes: autosomal dominant nonsyndromic deafness (56); autosomal recessive nonsyndromic deafness (57); X-linked nonsyndromic deafness (5); drug-induced hearing loss (1)
